Organism: Homo sapiens
Source: Harmonizome dataset GO Biological Process Annotations 2025
Set type: biological process
Association: gene-biological process associations from curated gene annotations
Measurement: association by literature curation

Genes (22):
- ABCD1 (ATP binding cassette subfamily D member 1)
- B2M (beta-2-microglobulin)
- CAMK2D (calcium/calmodulin dependent protein kinase II delta)
- CAV3 (caveolin 3)
- CFH (complement factor H)
- GJA5 (gap junction protein alpha 5)
- GPD1L (glycerol-3-phosphate dehydrogenase 1 like)
- HCN1 (hyperpolarization activated cyclic nucleotide gated potassium channel 1)
- HCN2 (hyperpolarization activated cyclic nucleotide gated potassium and sodium channel 2)
- HCN3 (hyperpolarization activated cyclic nucleotide gated potassium channel 3)
- HCN4 (hyperpolarization activated cyclic nucleotide gated potassium channel 4)
- LRRK2 (leucine rich repeat kinase 2)
- NEDD4L (NEDD4 like E3 ubiquitin protein ligase)
- PTPN3 (protein tyrosine phosphatase non-receptor type 3)
- RANGRF (RAN guanine nucleotide release factor)
- SCN10A (sodium voltage-gated channel alpha subunit 10)
- SCN1B (sodium voltage-gated channel beta subunit 1)
- SCN2B (sodium voltage-gated channel beta subunit 2)
- SCN3B (sodium voltage-gated channel beta subunit 3)
- SCN5A (sodium voltage-gated channel alpha subunit 5)
- SMAD7 (SMAD family member 7)
- TBX5 (T-box transcription factor 5)

Set: regulation of membrane depolarization
Any process that modulates the rate, frequency or extent of membrane depolarization. Membrane depolarization is the process in which membrane potential changes in the depolarizing direction from the resting potential, usually from negative to positive. (Gene Ontology, GO_0003254)
Link: http://amigo.geneontology.org/amigo/term/GO:0003254
